Organism: Mus musculus
Source: TFLink, small- and large-scale evidence

Targets (1):
- Mycn (Mycn proto-oncogene, bHLH transcription factor)

Transcription factor: Bmp6 (bone morphogenetic protein 6)
